Transcription factor: MECOM (MDS1 and EVI1 complex locus)
Species: Homo sapiens
Database: ChEA3 tissue library, other lower GI
Content: genes co-expressed with the factor in samples of this tissue

Co-expressed genes (300):
SFXN2, GSTO2, KLRD1, DCDC2, MYLK3, ZNF562, EXPH5, ZNF471, CCDC30, BDP1, ATXN3, ZNF26, USP8, SON, ODF2L, CNTRL, SMARCC1, STK33, PRRC2C, RESF1, FYB2, BAZ2B, TBC1D32, CCDC122, ZNF713,
CHD6, HELB, CCDC171, GOLGA2P5, PPP1R9A, CCDC125, RNF180, INTU, EYA2, SPICE1, CTD-2554C21.2, ZNF559, TTC7B, ZNF844, SEMA3E, ZMYND8, SPATA17, PPFIBP1, CTCFL, SRGAP3, MDM4, RPL9P16, SHTN1, TRPS1, SERPINA10,
SLFN12L, CPM, EFCAB6, ANKRD12, BICD1, NOPCHAP1, DNAH14, LHFPL5, ZSCAN31, FAM227A, C6orf163, MPV17L, ZNF250, MTA3, SPATA6L, CFAP69, STAU2, AL137164.1, ALG11, EXOSC6, ATAD5, ZNF347, EFHC1, NAV3, CHD2,
RP11-712B9.6, MMS22L, ZNF430, SLTM, EPPIN, PLCB1, KCNJ6, CCDC90B, ZNF445, THADA, XRCC2, ZNF431, FGF13, NEMF, NBPF19, ESR1, RP11-81B10.2, BOD1L1, DNAH7, RSKR, MAGI1, POU5F2, AL138479.3, TEC, CADM1,
PREX2, TEX9, RP11-317B17.4, KIAA1958, KCNC4, HOOK3, HIGD1AP16, INTS6, AGO3, NPAS3, RP11-124L9.2, PPIAL4G, FBXO15, KMT2E, ZNF704, DCDC1, CTC-447K7.1, CYP46A1, SHOC1, KMT2C, FBXL2, HINFP, TRMT9B, ZNF100, LCLAT1,
GOLGB1, TTLL5, GLB1L3, DNAH6, TMC2, FGFR2, PRDX3P4, AC003989.3, CCDC169, GALR1, RBM39, FAM186A, RNF138P1, DEFB108B, HMGB3P9, ZNF8, CDK12, FRMD4B, CHD7, RP11-86K22.1, NANOGP5, CRLF3, VCAN, DNAH11, ZNF814,
GIGYF2, CEP162, ADAM32, RP11-1264N5.1, CLDN20, PLEKHA5, RP11-15J10.8, ZNF268, CCDC148, TVP23C, NXNL2, ZNF486, ITK, ZNF234, FBXL20, BPTF, SHPRH, ZNF333, RP11-801G16.2, GABPB2, S100PBP, ANKRD26, RP11-484L7.2, HNRNPA1P54, COA1,
MARK3, KCNB1, ZNF121, RAD51D, TIGD1, ARL4AP1, FAM221A, ARID4B, RP1-127B20.4, RP11-556G22.1, NAA15, PCDHB1, RPS15AP10, AP004289.1, PLCB4, CGNL1, HERC4, PHB1P2, RP11-373N22.4, MAPK6P3, ZNF611, CEP43, ZNF506, AC005588.2, PDE6A,
RHEX, BNIP3P10, TOGARAM2, MTO1, USP17L7, ZBTB20, OTUD7B, C8orf34, OR13D3P, KYNU, TAS2R13, KLHL3, TRDMT1, CFAP251, ZNF320, RP11-351O1.4, GPR18, RP11-176H8.1, POU2AF1, CLN5, HMGB1P41, ZC3H13, KIR3DX1, BNIP3P25, ANKLE1,
ANKRD36, MTRNR2L1, TMEM14EP, RP11-775J23.2, ZBTB43, INSYN2A, SFT2D2, MDM2, RP11-220I1.4, PAXIP1, HOXB4, ZNF670-ZNF695, C2CD3, HYDIN, GCNT2, RNF115, LRRC37A2, WFDC12, RP11-157K17.5, PLIN5, CHCHD4P5, AFG2A, CASP8, ZNF292, SGK3,
SLFN5, RPL17P40, AC008072.1, KAT7, LRFN5, RPL12P20, CFAP221, RP11-379F4.1, NBPF9, SPEF2, COX6CP16, KARS1P1, ARL17B, IFT172, RP11-350G24.2, ZNF480, TECRL, RP11-631M21.7, GPR137C, RPL23AP50, CCDC144BP, TAS2R4, CFLAR, MARK2P8, AC104058.1,
ZNF37A, B3GALNT2, LRRFIP1, ZNF616, FCRL5, ADAMTS6, MUC16, SORBS2, TRIM27, ZNF493, ZNF44, SENP7, DRC8, CRPPA, PRH2, NOX4, RBBP8, CCDC144A, SCAF11, FAM228B, C4BPB, RP11-487E1.2, KSR2, TRAPPC3L, ERVW-1
